PAK3
Homo sapiens, Harmonizome dataset PhosphoSitePlus Substrates of Kinases

p21 protein (Cdc42/Rac)-activated kinase 3. PAK proteins are critical effectors that link Rho GTPases to cytoskeleton reorganization and nuclear signaling. PAK proteins, a family of serine/threonine p21-activating kinases, serve as targets for the small GTP binding proteins Cdc42 and RAC and have been implicated in a wide range of biological activities. The protein encoded by this gene forms an activated complex with GTP-bound RAS-like (P21), CDC2 and RAC1 proteins which then catalyzes a variety of targets. This protein may be necessary for dendritic development and for the rapid cytoskeletal reorganization in dendritic spines associated with synaptic plasticity. Defects in this gene are the cause of non-syndromic mental retardation X-linked type 30 (MRX30), also called X-linked mental retardation type 47 (MRX47). Alternatively spliced transcript variants encoding different isoforms have been identified. [provided by RefSeq, Jul 2008] (NCBI Entrez Gene Database, 5063)

Link: http://www.ncbi.nlm.nih.gov/gene/5063
Set type: kinase
Association: substrate-kinase associations from low-throughput or high-throughput phosphoproteomics data
Measurement: association by data aggregation

Genes (1):
- CTTN (cortactin)
